Disease: Annular Epidermolytic Ichthyosis
Species: Rattus norvegicus
Database: Rat Genome Database disease ontology annotations
Description: A rare clinical variant of epidermolytic ichthyosis (EI) characterized by the presence of a blistering phenotype at birth and the development from early infancy of annular polycyclic erythematous scales on the trunk and extremities. (Orphanet)
Identifier: DOID:9005778
Synonyms: AEI; annular epidermolytic ichthyosis; CIEHK
Parent terms: is a autosomal dominant disease; is a epidermolytic hyperkeratosis
Child terms with annotated genes: Annular Epidermolytic Ichthyosis 1 (2); Annular Epidermolytic Ichthyosis 2 (1)
Evidence codes: ISO sequence orthology

Genes annotated directly (2):
- Krt10 (keratin 10): ISO from CTD
- Krt1 (keratin 1): ISO from ClinVar PMID:25741868
